# Thoracic kyphoscoliosis

Organism: Homo sapiens
Source: DisGeNET, all sources
Class: Finding

Score 0.1 to 0.3 (19):
- CHRNA1 (cholinergic receptor nicotinic alpha 1 subunit)
- CHRNB1 (cholinergic receptor nicotinic beta 1 subunit)
- CHRND (cholinergic receptor nicotinic delta subunit)
- CHRNE (cholinergic receptor nicotinic epsilon subunit)
- COL13A1 (collagen type XIII alpha 1 chain)
- DES (desmin)
- LMNA (lamin A/C)
- LRP4 (LDL receptor related protein 4)
- MUSK (muscle associated receptor tyrosine kinase)
- RAPSN (receptor associated protein of the synapse)
- SCN4A (sodium voltage-gated channel alpha subunit 4)
- SOX5 (SRY-box transcription factor 5)
- PCGF2 (polycomb group ring finger 2)
- ZMPSTE24 (zinc metallopeptidase STE24)
- IARS2 (isoleucyl-tRNA synthetase 2, mitochondrial)
- SPRTN (SprT-like N-terminal domain)
- AK9 (adenylate kinase 9)
- DOK7 (docking protein 7)
- AGRN (agrin)

UMLS: C4015465
